Organism: Mus musculus
Source: MSigDB 2026.2.Mm, Mammalian Phenotype Ontology

Members (16):
Agpat2, Arx, Atxn2, Brd2, Cadm1, Cdk4, Fstl3, Ins1, Ins2, Lep, Lepr, Men1, Osmr, Pgr, Pik3ca, Sidt2

Set: MP_INCREASED_PANCREATIC_BETA_CELL_NUMBER
greater than normal number of the cells of the pancreas that secrete insulin
Exact source: MP:0003645
